PRKAR2A (Homo sapiens): relations recorded in curated interaction databases

PRKAR2A interacts with ABCE1 (BioGRID) [PMID 25659154]; ACACA (BioGRID) [PMID 35831314]; ACBD3 (BioGRID) [PMID 35831314]; ADRM1 (BioGRID) [PMID 35831314]; AGRN (BioGRID) [PMID 29872149]; AIFM1 (BioGRID) [PMID 34079125]; AKAP1 (IntAct/BioGRID/HPRD) [PMID 10413680, 10764601, 16642035, 24083380, 24981860, 26496610 and 3 more]; AKAP10 (HPRD) [PMID 9326583]; AKAP11 (BioGRID/HPRD) [PMID 8621616, 12147701, 12672969]; AKAP12 (IntAct/BioGRID/HPRD) [PMID 11316952, 16642035, 35271311]; AKAP13 (IntAct/DIP/BioGRID/HPRD) [PMID 1618839, 7929081, 12672969, 15383279, 32203420]; AKAP14 (IntAct/BioGRID/HPRD) [PMID 12475942, 26186194, 28514442, 32296183, 33961781]; AKAP3 (IntAct/BioGRID/HPRD) [PMID 10319321, 11278869, 11696326]; AKAP4 (BioGRID) [PMID 9852104]; AKAP5 (IntAct/DIP/BioGRID/HPRD) [PMID 1860836, 12672969, 16642035, 22343722, 26496610, 31182485]; AKAP6 (BioGRID/HPRD) [PMID 10413680, 12672969]; AKAP7 (IntAct/BioGRID/HPRD) [PMID 12672969, 32296183, 33961781]; AKAP8 (IntAct/BioGRID/HPRD) [PMID 9473338, 10601332, 11591814]; AKAP9 (BioGRID/HPRD) [PMID 10358086, 12672969, 29162697, 35831314]; ANLN (BioGRID) [PMID 31586073]; APP (IntAct/BioGRID) [PMID 25959826]; ARFGEF1 (BioGRID) [PMID 35831314]; ARFGEF2 (BioGRID/HPRD) [PMID 12571360]; BAP1 (BioGRID) [PMID 35446349]; BIRC3 (BioGRID) [PMID 30948266].
PRKAR2A interacts with BMI1 (IntAct) [PMID 34316702]; CALM1 (BioGRID) [PMID 35271311]; CALM2 (BioGRID) [PMID 35271311]; CALM3 (BioGRID) [PMID 35271311]; CAV1 (IntAct/DIP) [PMID 19706440]; CBFA2T3 (BioGRID/HPRD) [PMID 11823486]; CBL (BioGRID) [PMID 36470425]; CCDC6 (BioGRID) [PMID 32062451]; CCND3 (IntAct) [PMID 16721056]; CCNE1 (IntAct) [PMID 16721056]; CCNF (BioGRID) [PMID 36114006]; CDK1 (IntAct/BioGRID) [PMID 1918018, 9852131, 32707033]; CDK5RAP2 (IntAct/BioGRID) [PMID 29162697, 34079125, 35709258]; CEP170P1 (IntAct/BioGRID) [PMID 26496610]; CEP43 (IntAct/BioGRID) [PMID 26496610]; CEP63 (IntAct) [PMID 35709258]; CFTR (BIND/IntAct/HPRD) [PMID 10799517, 31324722, 36012204]; CHD4 (BioGRID) [PMID 35831314]; CHMP4B (BioGRID) [PMID 31586073]; CIRBP (BioGRID) [PMID 22939629]; CLIP1 (BioGRID) [PMID 35271311]; CLTC (IntAct/BioGRID) [PMID 26496610]; CSNK1D (IntAct/BioGRID) [PMID 32707033]; CSNK1E (IntAct/BioGRID) [PMID 26496610]; CSRP1 (BioGRID) [PMID 22863883].
PRKAR2A interacts with CUL3 (BioGRID) [PMID 35563538]; DEPTOR (BioGRID) [PMID 35216969]; DLD (IntAct/BioGRID) [PMID 29128334]; DNAJB11 (BioGRID) [PMID 35831314]; DNAJC5 (BioGRID) [PMID 33957083]; DNM1L (BioGRID) [PMID 35831314]; DST (IntAct) [PMID 26496610]; DYNLL1 (IntAct/BioGRID) [PMID 20360068, 26496610, 35271311]; DYNLL2 (BioGRID) [PMID 35271311]; DYRK1A (BioGRID) [PMID 30979931]; EGLN3 (BioGRID) [PMID 26972000]; ELAVL1 (BioGRID) [PMID 19322201]; ESR1 (IntAct/BioGRID) [PMID 31527615]; ESR2 (BioGRID) [PMID 29509190]; EXD2 (BioGRID) [PMID 32877691]; EZR (BIND/HPRD) [PMID 10799517, 12080047]; FIS1 (BioGRID) [PMID 32877691]; FKBP8 (BioGRID) [PMID 32877691]; FOS (BioGRID) [PMID 31182485]; GAPVD1 (BioGRID) [PMID 35831314]; GCH1 (BioGRID) [PMID 19294699]; GIGYF2 (BioGRID) [PMID 35831314]; GNA13 (BioGRID/HPRD) [PMID 11696326]; GNS (BioGRID) [PMID 35831314]; GOLGA4 (BioGRID) [PMID 35831314].
PRKAR2A interacts with GPRC6A (BioGRID) [PMID 26496610]; GPS1 (BioGRID) [PMID 22863883]; GSK3B (BioGRID) [PMID 12147701, 35831314]; GSPT1 (BioGRID) [PMID 35271311]; H1-2 (BioGRID) [PMID 24981860]; H4C1 (BioGRID) [PMID 27248496]; H4C11 (BioGRID) [PMID 27248496]; H4C12 (BioGRID) [PMID 27248496]; H4C13 (BioGRID) [PMID 27248496]; H4C14 (BioGRID) [PMID 27248496]; H4C15 (BioGRID) [PMID 27248496]; H4C16 (BioGRID) [PMID 27248496]; H4C2 (BioGRID) [PMID 27248496]; H4C3 (BioGRID) [PMID 27248496]; H4C4 (BioGRID) [PMID 27248496]; H4C5 (BioGRID) [PMID 27248496]; H4C6 (BioGRID) [PMID 27248496]; H4C8 (BioGRID) [PMID 27248496]; H4C9 (BioGRID) [PMID 27248496]; HDAC1 (IntAct/BioGRID) [PMID 26949739]; HP (BioGRID) [PMID 24981860]; HSPA12A (BioGRID) [PMID 35271311]; HSPA1A (BioGRID) [PMID 32687490, 35831314]; HSPA1B (BioGRID) [PMID 32687490, 35831314]; HSPA4 (BioGRID) [PMID 35271311].
PRKAR2A interacts with HSPA5 (BioGRID) [PMID 35831314, 36042349]; HSPA7 (BioGRID) [PMID 32687490, 35831314]; HSPH1 (BioGRID) [PMID 35831314]; IFNAR2 (BioGRID) [PMID 24333668]; IFNGR2 (IntAct) [PMID 27621415]; IMPDH2 (BioGRID) [PMID 22863883]; JUN (IntAct) [PMID 25609649]; KCNK3 (IntAct) [PMID 36012204]; KCNQ1 (BioGRID) [PMID 11799244]; KIF14 (BioGRID) [PMID 31586073]; KIF23 (BioGRID) [PMID 31586073]; KIF5B (BioGRID) [PMID 35831314]; KPNA6 (BioGRID) [PMID 22863883]; LAMP1 (IntAct/BioGRID) [PMID 29568061, 34079125]; LMBR1L (BioGRID) [PMID 31073040]; LRIF1 (IntAct/BioGRID) [PMID 32296183]; LRPPRC (BioGRID) [PMID 35831314]; LRRK2 (IntAct) [PMID 31046837]; MAP1LC3A (IntAct) [PMID 20562859]; MAP2 (DIP/BioGRID/HPRD) [PMID 2147685, 2561973, 33961781]; MAPK6 (IntAct/BioGRID) [PMID 26972000]; MAPRE1 (IntAct/BioGRID) [PMID 26496610, 27107012, 29162697, 35271311]; MAPT (IntAct/BioGRID) [PMID 31640277, 35063084, 36634849]; MARCHF5 (BioGRID) [PMID 32877691]; MARCKS (BioGRID) [PMID 34079125].
PRKAR2A interacts with MAVS (BioGRID) [PMID 32877691]; METTL14 (BioGRID) [PMID 36597993]; MFN2 (BioGRID) [PMID 32877691]; MOB3C (BioGRID) [PMID 37536630]; MTCH1 (BioGRID) [PMID 32877691]; MTCH2 (BioGRID) [PMID 32877691]; MYCBPAP (HPRD) [PMID 12151104]; MYH9 (BioGRID) [PMID 35831314]; MYL12A (BioGRID) [PMID 35831314]; NAPA (BioGRID) [PMID 35831314]; NBEA (HPRD) [PMID 11102458]; NCAPG (BioGRID) [PMID 35831314]; NHLRC2 (BioGRID) [PMID 31594818]; OCIAD1 (BioGRID) [PMID 32877691]; OFD1 (IntAct/BioGRID) [PMID 26496610]; OGT (BioGRID) [PMID 32994395]; PALM2AKAP2 (BioGRID/HPRD) [PMID 9497389, 12672969]; PCM1 (BioGRID) [PMID 32062451]; PCNT (IntAct/BioGRID) [PMID 26496610]; PDE4A (BioGRID) [PMID 11296225]; PDE4DIP (IntAct/BioGRID) [PMID 21569246, 29162697]; PEX14 (BioGRID) [PMID 34079125]; PFN1 (BioGRID) [PMID 34079125]; PJA2 (IntAct/BioGRID) [PMID 21423175, 24083380]; PLCH1 (BioGRID) [PMID 35831314].
PRKAR2A interacts with POC5 (IntAct) [PMID 35709258]; PPIE (BioGRID) [PMID 27684187]; PPP1CA (BioGRID) [PMID 35831314]; PPP1CB (HPRD) [PMID 10209101]; PPP2R1A (BioGRID) [PMID 35831314]; PPP3CA (IntAct/DIP) [PMID 22343722]; PPP3R1 (IntAct/DIP) [PMID 22343722]; PRDM4 (IntAct/BioGRID) [PMID 24981860]; PRKAA1 (BioGRID) [PMID 35271311]; PRKACA (IntAct/BioGRID/HPRD) [PMID 11696326, 23455922, 24605759, 24981860, 26344197, 32707033 and 4 more]; PRKACB (IntAct/BioGRID) [PMID 22939629, 23455922, 24981860, 28514442, 32707033, 33961781 and 1 more]; PRKACG (IntAct/BioGRID) [PMID 32707033, 33961781]; PRKAR2B (IntAct/BioGRID) [PMID 24981860, 26186194, 26496610, 28514442, 33961781]; PRKCA (BioGRID) [PMID 36736316]; PRKCI (BioGRID) [PMID 35831314]; PRKN (BioGRID) [PMID 35256949, 35509820, 35987950]; PRKX (HPRD) [PMID 10026146]; PRNP (IntAct/BioGRID) [PMID 29791485, 36543142]; PSMB7 (BioGRID) [PMID 35831314]; PSMC2 (BioGRID) [PMID 35831314]; PSMC6 (BioGRID) [PMID 35831314]; PSMD11 (BioGRID) [PMID 35831314]; PSMD2 (BioGRID) [PMID 35831314]; PSMD7 (BioGRID) [PMID 35831314]; PTPN1 (BioGRID) [PMID 32877691].
PRKAR2A interacts with PTPN22 (BioGRID) [PMID 27432908]; PTPRA (BioGRID) [PMID 32062451]; PXMP2 (BioGRID) [PMID 34079125]; RAB32 (BioGRID/HPRD) [PMID 12186851, 12672969]; RAC1 (BioGRID) [PMID 31871319]; RACK1 (BioGRID) [PMID 24333668]; RECQL4 (BioGRID) [PMID 29229926]; RET (BioGRID/HPRD) [PMID 11886862, 32062451]; RHOD (BioGRID) [PMID 31871319]; RHOF (BioGRID) [PMID 31871319]; RHOG (BioGRID) [PMID 31871319]; RHOJ (BioGRID) [PMID 31871319]; RHOT2 (BioGRID) [PMID 32877691]; RMDN3 (BioGRID) [PMID 32877691]; RNH1 (BioGRID) [PMID 35831314]; RUNX1T1 (BioGRID/HPRD) [PMID 11593431]; RYR2 (BioGRID/HPRD) [PMID 10830164]; SCLT1 (IntAct/BioGRID) [PMID 26638075]; SCTR (HPRD) [PMID 9506976]; SEC16A (IntAct/BioGRID) [PMID 26496610]; SEMG2 (HPRD) [PMID 12399526]; SFN (IntAct) [PMID 11414803]; SLC25A46 (BioGRID) [PMID 32877691]; SLC4A1AP (BioGRID) [PMID 35831314]; SMAD3 (HPRD) [PMID 14966294].
PRKAR2A interacts with SMAD4 (HPRD) [PMID 14966294]; SMC4 (BioGRID) [PMID 35831314]; SNCA (BioGRID) [PMID 36634849]; SPAG9 (BioGRID) [PMID 35831314]; SRSF10 (BioGRID) [PMID 35831314]; STIP1 (BioGRID) [PMID 33239621]; STK24 (BioGRID) [PMID 35831314]; SUZ12 (BioGRID) [PMID 24457600]; TAX1BP1 (BioGRID) [PMID 33545068]; TEX101 (IntAct/BioGRID) [PMID 30097533]; TF (BioGRID) [PMID 24981860]; TGM2 (BioGRID) [PMID 35831314]; TOMM20 (IntAct/BioGRID) [PMID 29568061]; TOMM22 (IntAct/BioGRID) [PMID 29568061]; TRIM67 (BioGRID) [PMID 36215168]; TUBB4B (BioGRID) [PMID 35271311]; VCP (BioGRID) [PMID 23383273]; VIRMA (BioGRID) [PMID 29507755]; VTA1 (BioGRID) [PMID 35831314]; WASF1 (BIND/BioGRID/HPRD) [PMID 10970852]; WDR76 (BioGRID) [PMID 27248496]; WEE2-AS1 (BioGRID) [PMID 36168628]; XPO1 (BioGRID) [PMID 26673895]; ZRANB1 (BioGRID) [PMID 35944360].
PRKAR2A is in a complex with ADRB1 (CORUM) [PMID 16940053, 17170109]; AKAP5 (CORUM) [PMID 12507994, 16940053, 17170109]; AKAP9 (CORUM) [PMID 11799244]; DLG1 (CORUM) [PMID 17170109]; DNM1L (CORUM) [PMID 25920809]; GSK3B (CORUM) [PMID 20007971, 25920809, 27484798]; GSKIP (CORUM) [PMID 20007971, 25920809, 27484798]; KCNQ1 (CORUM) [PMID 11799244]; PPP1CA (CORUM) [PMID 11799244]; PPP3CA (CORUM) [PMID 12507994]; PRKACA (CORUM) [PMID 11799244, 15023366]; PRKAR2B (CORUM) [PMID 16940053].